interleukin-12 signaling pathway
Homo sapiens, Rat Genome Database Pathway Ontology annotations

Interleukin-12 signaling activates the Jak-Stat intracellular cascade and promotes the differentiation and proliferation of Th1 cells and the production of interferon-gamma.

Identifier: PW:0000914
Parent terms: is a interleukin-12 family mediated signaling pathway
Evidence codes: EXP inferred from experiment

Genes annotated directly: EXP from PID (65):
HLX, CCL4L1, FASLG, NOS2, IL4, IL2RG, MAP2K3, IL1B, B2M, STAT5A, IL12B, CD247, TBX21, CD8B, GZMA, ATF2, IL1R1, CCL3, SPHK2, HLA-DRB1, IL2RB, EOMES, MAP2K6, PPP3CA, CCL4,
HLA-A, IL12A, RELB, IL18R1, IL18RAP, IFNG, GADD45G, IL12RB2, CD3D, STAT4, CCR5, PPP3R1, GZMB, MTOR, JAK2, NFKB2, STAT1, CD3G, TYK2, GADD45B, IL2RA, LCK, STAT3, PPP3CB, RELA,
IL2, CCL4L2, HLA-DRA, CD3E, NFKB1, FOS, CD4, RIPK2, IL18, SOCS1, CD8A, IL12RB1, STAT6, RAB7A, MAPK14
